Organism: Danio rerio
Source: Alliance of Genome Resources disease annotations
Evidence codes: IEA electronic annotation

Associated genes (1):
- rnf170 (ring finger protein 170): implicated via orthology, IEA based on RNF170 (Hsa)

Disease: autosomal dominant sensory ataxia 1
A hereditary ataxia characterized by gait difficulty and instability especially in dark conditions resulting from sensory loss in the extremities and without cerebellar involvement that has material basis in heterozygous mutations in the RNF170 gene on chromosome 8.
Identifier: DOID:0111170
Synonyms: ADSA; SNAX1
Parent terms: is a autosomal dominant disease; is a hereditary ataxia
